INPPL1
Homo sapiens, miEAA, NPInter mature

microRNAs (8):
hsa-miR-27b-3p, hsa-miR-363-5p, hsa-miR-92b-3p, hsa-miR-92a-1-5p, hsa-miR-25-3p, hsa-miR-367-3p, hsa-miR-326, hsa-miR-499a-3p
